Organism: Homo sapiens
Source: Enrichr library Rummagene signatures
Set type: gene sets mined from supplementary tables of open-access papers
Resource: https://rummagene.com/

Labelled down (28):
- ALDH6A1 (aldehyde dehydrogenase 6 family member A1)
- NFKB1 (nuclear factor kappa B subunit 1)
- M6PR (mannose-6-phosphate receptor, cation dependent)
- HK2 (hexokinase 2)
- ATP6V1A (ATPase H+ transporting V1 subunit A)
- DLD (dihydrolipoamide dehydrogenase)
- SGPP1 (sphingosine-1-phosphate phosphatase 1)
- PPP3CA (protein phosphatase 3 catalytic subunit alpha)
- PIGN (phosphatidylinositol glycan anchor biosynthesis class N)
- OXCT1 (3-oxoacid CoA-transferase 1)
- UPRT (uracil phosphoribosyltransferase homolog)
- FZD6 (frizzled class receptor 6)
- PPM1A (protein phosphatase, Mg2+/Mn2+ dependent 1A)
- CAPN2 (calpain 2)
- CACNA2D1 (calcium voltage-gated channel auxiliary subunit alpha2delta 1)
- STX7 (syntaxin 7)
- STAT1 (signal transducer and activator of transcription 1)
- P4HA1 (prolyl 4-hydroxylase subunit alpha 1)
- ICAM1 (intercellular adhesion molecule 1)
- BMAL1 (basic helix-loop-helix ARNT like 1)
- DPYD (dihydropyrimidine dehydrogenase)
- TFRC (transferrin receptor)
- PRUNE1 (prune exopolyphosphatase 1)
- RPN2 (ribophorin II)
- CAB39 (calcium binding protein 39)
- MAP3K20 (mitogen-activated protein kinase kinase kinase 20)
- WARS2 (tryptophanyl tRNA synthetase 2, mitochondrial)
- HSD11B1 (hydroxysteroid 11-beta dehydrogenase 1)

Gene list: PMC3102668-pone.0019774.s021.xls-LR Vs LT Down Ten Stages-Human Gene
Study: PMC3102668
